AUCUUAC
Mus musculus, miEAA, miRBase Seed family mature

microRNAs (2):
mmu-miR-200a-5p, mmu-miR-200b-5p
